regulation of RNA splicing
Mus musculus, miEAA, miRPathDB GO Biological process mature

microRNAs (7):
mmu-miR-186-5p, mmu-miR-1a-3p, mmu-miR-100-3p, mmu-miR-206-3p, mmu-miR-7085-3p, mmu-miR-222-3p, mmu-miR-33-5p
